microRNA set: KLLN
Species: Homo sapiens
Database: miEAA, miRTarBase mature

microRNAs (64):
hsa-miR-1207-5p, hsa-miR-1273h-5p, hsa-miR-132-5p, hsa-miR-149-3p, hsa-miR-1827, hsa-miR-1908-5p, hsa-miR-1909-3p, hsa-miR-219b-3p, hsa-miR-24-3p, hsa-miR-302f, hsa-miR-30b-3p, hsa-miR-30c-1-3p, hsa-miR-30c-2-3p, hsa-miR-3122, hsa-miR-3672, hsa-miR-3689a-3p, hsa-miR-3689b-3p, hsa-miR-3689c, hsa-miR-383-3p, hsa-miR-3913-5p, hsa-miR-3929, hsa-miR-4252, hsa-miR-4284, hsa-miR-4478, hsa-miR-450a-1-3p,
hsa-miR-4649-3p, hsa-miR-4677-3p, hsa-miR-4728-5p, hsa-miR-4763-3p, hsa-miR-4793-3p, hsa-miR-485-5p, hsa-miR-490-3p, hsa-miR-508-5p, hsa-miR-5694, hsa-miR-6089, hsa-miR-6512-3p, hsa-miR-6513-5p, hsa-miR-663a, hsa-miR-665, hsa-miR-6720-5p, hsa-miR-6722-3p, hsa-miR-6779-5p, hsa-miR-6780a-5p, hsa-miR-6783-5p, hsa-miR-6785-5p, hsa-miR-6787-5p, hsa-miR-6788-5p, hsa-miR-6799-5p, hsa-miR-6808-5p, hsa-miR-6811-3p,
hsa-miR-6849-3p, hsa-miR-6864-3p, hsa-miR-6883-5p, hsa-miR-6884-5p, hsa-miR-6893-5p, hsa-miR-7106-5p, hsa-miR-7160-5p, hsa-miR-766-3p, hsa-miR-7703, hsa-miR-7851-3p, hsa-miR-7977, hsa-miR-873-3p, hsa-miR-887-5p, hsa-miR-940
